Set: MEDROXYPROGESTERONE ACETATE
Species: Homo sapiens
Database: Harmonizome dataset DGIdb Drug Targets 2026
Description: A steroid ester that has formula C24H34O4. (Chemical Entities of Biological Interest Ontology, CHEBI_6716)
Link: https://dgidb.org/results?searchType=drug&searchTerms=MEDROXYPROGESTERONE ACETATE
Set type: drug
Association: protein-drug associations by data aggregation and curation
Measurement: association by data aggregation

Genes (22):
TYMP, CD44, CD28, ERG, MMP1, PLA2G1B, CCND1, FAS, CYP1B1, PGR, NRG1, BAX, CSF2, CXCL8, PIK3CG, NPSR1, RORC, TP53, ALDH1A1, NFE2L2, CYP3A4, AR
